CXCL11
Homo sapiens, Harmonizome dataset Guide to Pharmacology Protein Ligands of Receptors

chemokine (C-X-C motif) ligand 11. Chemokines are a group of small (approximately 8 to 14 kD), mostly basic, structurally related molecules that regulate cell trafficking of various types of leukocytes through interactions with a subset of 7-transmembrane, G protein-coupled receptors. Chemokines also play fundamental roles in the development, homeostasis, and function of the immune system, and they have effects on cells of the central nervous system as well as on endothelial cells involved in angiogenesis or angiostasis. Chemokines are divided into 2 major subfamilies, CXC and CC. This antimicrobial gene is a CXC member of the chemokine superfamily. Its encoded protein induces a chemotactic response in activated T-cells and is the dominant ligand for CXC receptor-3. The gene encoding this protein contains 4 exons and at least three polyadenylation signals which might reflect cell-specific regulation of expression. IFN-gamma is a potent inducer of transcription of this gene. Two transcript variants encoding different isoforms have been found for this gene. [provided by RefSeq, Oct 2014] (NCBI Entrez Gene Database, 6373)

Link: http://www.guidetopharmacology.org/GRAC/LigandDisplayForward?ligandId=6373
Set type: ligand (protein)
Association: receptor-ligand (protein) associations by expert curation
Measurement: association by literature curation

Genes (3):
ACKR3, CCR3, CXCR3
